Organism: Homo sapiens
Source: miEAA, miRPathDB GO Cellular component mature

microRNAs (32):
- hsa-miR-103a-3p
- hsa-miR-6828-3p
- hsa-miR-497-5p
- hsa-miR-126-5p
- hsa-let-7a-5p
- hsa-miR-130b-3p
- hsa-miR-16-5p
- hsa-miR-19a-3p
- hsa-miR-325
- hsa-miR-424-5p
- hsa-miR-19b-3p
- hsa-miR-21-5p
- hsa-miR-31-3p
- hsa-miR-195-5p
- hsa-miR-99a-5p
- hsa-miR-6838-5p
- hsa-miR-93-3p
- hsa-miR-628-3p
- hsa-miR-15b-5p
- hsa-miR-382-3p
- hsa-miR-148a-3p
- hsa-miR-148b-3p
- hsa-miR-29a-3p
- hsa-let-7b-5p
- hsa-miR-15a-5p
- hsa-miR-582-5p
- hsa-miR-6856-3p
- hsa-miR-652-3p
- hsa-miR-152-3p
- hsa-miR-4795-3p
- hsa-miR-3616-3p
- hsa-miR-107

microRNA set: RISC-loading complex
